# [3-methyl-2-oxobutanoate dehydrogenase (lipoamide)]-phosphatase activity

Organism: Homo sapiens
Source: Gene Ontology annotations
Aspect: molecular function
Evidence codes: EXP inferred from experiment; IEA electronic annotation

Catalysis of the reaction: H2O + O-phospho-L-seryl-[3-methyl-2-oxobutanoate dehydrogenase] = L-seryl-[3-methyl-2-oxobutanoate dehydrogenase] + phosphate.

Genes annotated directly (1):
- PPM1K (protein phosphatase, Mg2+/Mn2+ dependent 1K): enables, EXP PMID:17336929; EXP PMID:22291014; EXP PMID:22589535; IEA

Identifier: GO:0047385
Synonyms: branched-chain 2-keto acid dehydrogenase phosphatase activity; branched-chain alpha-keto acid dehydrogenase phosphatase; branched-chain oxo-acid dehydrogenase phosphatase activity
Parent terms: is a phosphoprotein phosphatase activity
